# NR3C1

Organism: Homo sapiens
Source: Harmonizome dataset Hub Proteins Protein-Protein Interactions
Set type: hub protein
Association: protein-hub protein associations from aggregated protein-protein interaction data
Measurement: association by data aggregation

nuclear receptor subfamily 3, group C, member 1 (glucocorticoid receptor). This gene encodes glucocorticoid receptor, which can function both as a transcription factor that binds to glucocorticoid response elements in the promoters of glucocorticoid responsive genes to activate their transcription, and as a regulator of other transcription factors. This receptor is typically found in the cytoplasm, but upon ligand binding, is transported into the nucleus. It is involved in inflammatory responses, cellular proliferation, and differentiation in target tissues. Mutations in this gene are associated with generalized glucocorticoid resistance. Alternative splicing of this gene results in transcript variants encoding either the same or different isoforms. Additional isoforms resulting from the use of alternate in-frame translation initiation sites have also been described, and shown to be functional, displaying diverse cytoplasm-to-nucleus trafficking patterns and distinct transcriptional activities (PMID:15866175). [provided by RefSeq, Feb 2011] (NCBI Entrez Gene Database, 2908)

Genes (202):
IL1RN, UBB, CHD9, FYN, DAXX, FABP1, CDK5, RBM14, TRIM28, UBC, CWC15, MED14, ANP32A, POU2F2, SYT1, CLTC, NRIP1, EIF5B, STAT5A, THRAP3, TSG101, STAT6, EIF4A2, PTPRN2, TDG,
MED25, LASP1, HOMER2, SET, TRIP6, MAFF, NR2F2, RXRB, FKBP4, CENPB, FKBP5, DYNC1I1, PTMS, NCOA1, SMARCB1, PML, FOS, BHMT, NR3C1, MAPK3, CUL2, NR2F6, SMARCE1, ATP1B1, SVIL,
TUBA1A, RELA, PRKACA, CD4, STAT5B, TSPYL2, KMT2A, EPB41L3, AHSG, HSPD1, YWHAH, TGFB1I1, SMAD3, TP53, HDAC2, MSX2, SUMO1, ABCC1, POU2F1, RAN, BAG1, LCK, KTN1, TADA2A, ATM,
ALB, TMF1, ARPC5, NUCLEOLIN, CREB1, CSNK2A1, UBE3A, HBA1, ZNF483, NCOR2, PRPF6, KPNA2, NCOA6, GRIP1, CALM1, STAT3, NCOA3, RANBP9, HMGB1, CALR, ZBTB9, DNAJA1, PAWR, CLU, CEBPA,
MAPK14, TJP2, UBE2I, HSP90AB1, ELOB, PRRC2C, ACP1, ADA, PPARGC1A, TTPA, ONECUT1, DNAJA2, SLC25A4, CEBPB, TCEAL2, SRSF5, AR, MAPK8, ALDH5A1, NR3C2, SELENBP1, PRKDC, MAPK15, MED1, DDX54,
GSK3B, TUBB2B, ECD, DCAF6, EP300, MDM2, NCOA2, MAPK1, NCOA4, KDM5A, SMARCD1, PIAS2, NFKB1, HSP90AA1, PHF3, HOXB1, HNRNPU, ZBTB3, DAP3, SFN, ETS2, IFNGR2, RPS6KA5, ALDH16A1, TXN,
SUMO4, SMARCA4, ELOC, FGB, TTC3, TRIM24, SSB, PPID, PPP3CA, PELP1, ZBTB20, JUN, NR2E3, NFKB2, RAF1, HSPA1B, CREBBP, MAPK10, PTGES3, MAP2K2, NCOR1, RARA, ETS1, POU1F1, RNF14,
CD3D, HSPA1A, CLIP1, STUB1, KIAA0408, TBP, IDE, NEDD4L, COPS6, PPP6C, PBX1, SFPQ, MVP, ZNF496, HDAC1, HMGB2, SRC, TP53BP1, LRIF1, ZHX1, EPB41L2, PRDX1, RAD9A, PSMC3IP, SMARCA2,
ZBTB16, SMARCC1

Link: http://www.ncbi.nlm.nih.gov/gene/2908
